InterPro Predicted Protein Domain Annotations
Organism: Homo sapiens
Source: Harmonizome
Protein domains predicted for gene products based on sequence similarity to known domain signatures

Transforming growth factor-beta: TGFB1, TGFB2, TGFB3
Cysteine-rich transmembrane CYSTM domain: CYSTM1
Interleukin-1 beta: IL1B
Transcriptional adaptor 2: TADA2A, TADA2B
Wnt-3 protein: WNT3, WNT3A
Uncharacterised protein family UPF0449: C19orf25
ATPase, F1 complex, alpha subunit: ATP5F1A
Tyrosine-protein kinase, receptor Tie-2, Ig-like domain 1, N-terminal: TEK
Glyoxalase I, conserved site: GLO1
Glycosyl transferase, family 43: B3GAT1, B3GAT2, B3GAT3
Transcription factor EC: TFEC
Sox C-terminal transactivation domain: SOX17, SOX18, SOX7
G protein-coupled receptor 18 orphan: GPR18
Leucine-rich repeat, cysteine-containing subtype: FBXL13, FBXL2, FBXL20, FBXL4, FBXL5, FBXL7
Protein translocase SecE domain: SEC61G
Transient receptor potential channel, canonical 1: TRPC1
MOFRL-associated domain: GLYCTK
Interleukin-9: IL9
Translation initiation factor 2A: EIF2A
Ribosomal protein L1, conserved site: RPL10A
Uracil-DNA glycosylase: UNG
Adenosine deaminase-related growth factor: ADA2
Lipid phosphate phosphohydrolase 2: PLPP2
DNA glycosylase/AP lyase, catalytic domain: NEIL1, NEIL2, NEIL3
NADH:ubiquinone oxidoreductase, chain 2: MT-ND2
Actin-related protein 2: ACTR2
Strictosidine synthase, conserved region: APMAP
Glycoside hydrolase, family 38, central domain: MAN2A1, MAN2A2, MAN2B1, MAN2B2, MAN2C1
Carbamoyl-phosphate synthase large subunit, CPSase domain: CAD, CPS1
Tyramine beta-hydroxylase/Dopamine beta-hydroxylase: DBH
